HBA2 (Homo sapiens): relations recorded in curated interaction databases

HBA2 interacts with ACAA1 (BioGRID) [PMID 33961781]; ACE2 (BioGRID) [PMID 36057605]; AGA (IntAct/BioGRID) [PMID 26186194, 28514442, 33961781]; AGO2 (BioGRID) [PMID 29955039]; AHSP (BIND/IntAct/DIP/HPRD) [PMID 12192002, 15550245, 25156257]; ALB (IntAct/BioGRID) [PMID 15174051]; ALK (BioGRID) [PMID 33961781]; APOA1 (IntAct/BioGRID) [PMID 15174051]; ARHGAP24 (BioGRID) [PMID 36168627]; ARHGEF6 (IntAct/BioGRID) [PMID 32203420]; ARMC12 (BioGRID) [PMID 30026490]; ARMH1 (BioGRID) [PMID 33961781]; ASXL3 (BioGRID) [PMID 36180891]; ATF2 (IntAct) [PMID 22304920]; ATP6AP1 (IntAct/BioGRID/HPRD) [PMID 16169070]; C1QL3 (BioGRID) [PMID 33961781]; C9orf85 (BioGRID) [PMID 33961781]; CCDC57 (IntAct/BioGRID) [PMID 25416956]; CD28 (BioGRID) [PMID 33961781]; CEP250 (BioGRID) [PMID 23443559]; CLU (BioGRID) [PMID 22016805]; CPM (HPRD) [PMID 8635221]; CRYAB (BioGRID) [PMID 22815750]; CSTL1 (BioGRID) [PMID 33961781]; CTSD (IntAct) [PMID 17112520].
HBA2 interacts with CUL7 (BioGRID) [PMID 24711643]; CXCL16 (BioGRID) [PMID 33961781]; CYB5R3 (IntAct/DIP) [PMID 23123858]; DAXX (BioGRID) [PMID 21988832]; DGCR2 (BioGRID) [PMID 33961781]; DHRS2 (BioGRID) [PMID 26186194]; DKK2 (BioGRID) [PMID 33961781]; DKKL1 (BioGRID) [PMID 33961781]; DLST (IntAct/BioGRID) [PMID 29128334]; DNAJA1 (BioGRID) [PMID 33961781]; DNAJC5 (IntAct/BioGRID) [PMID 29997244]; DTWD1 (BioGRID) [PMID 33961781]; EGFR (BioGRID) [PMID 23956138]; ERBB3 (BioGRID) [PMID 24189400]; ESR2 (BioGRID) [PMID 29509190]; FANCD2 (BioGRID) [PMID 31180492]; FBLN7 (BioGRID) [PMID 33961781]; FCGR1A (IntAct/BioGRID) [PMID 28514442, 33961781]; FCGRT (IntAct/BioGRID) [PMID 28514442, 33961781]; FGF4 (BioGRID) [PMID 33961781]; FN1 (BioGRID) [PMID 19738201]; FOLR1 (BioGRID) [PMID 34185411]; FOXA1 (BioGRID) [PMID 27926873]; FOXO1 (BioGRID) [PMID 36964488]; GADD45B (IntAct/BioGRID) [PMID 28514442, 33961781].
HBA2 interacts with GBP2 (IntAct/BioGRID) [PMID 28514442]; GDPD1 (IntAct/BioGRID) [PMID 26186194, 28514442, 33961781]; GIP (BioGRID) [PMID 33961781]; GPR182 (BioGRID) [PMID 33961781]; GSTT1 (IntAct/BioGRID) [PMID 28514442, 33961781]; H2BC11 (IntAct/BioGRID) [PMID 28514442]; HBB (BIND/IntAct/BioGRID/HPRD) [PMID 1390648, 1552945, 1618774, 6644819, 6683087, 9441940 and 12 more]; HBD (IntAct/BioGRID) [PMID 32296183]; HBE1 (IntAct/BioGRID/HPRD) [PMID 9665850, 11159543, 32296183]; HBG2 (IntAct/BioGRID) [PMID 881729, 32296183]; HBQ1 (IntAct/BioGRID) [PMID 32296183]; HDAC6 (BioGRID) [PMID 30009671]; HEXIM1 (BioGRID) [PMID 29845934]; HLA-B (IntAct) [PMID 17353931]; HLA-DPA1 (IntAct/BioGRID) [PMID 26186194, 28514442, 33961781]; HMGCLL1 (BioGRID) [PMID 33961781]; HSD17B10 (IntAct/BioGRID) [PMID 29128334]; HSPA1A (DIP) [PMID 25156257]; HSPA1B (DIP) [PMID 25156257]; HSPA8 (IntAct/BioGRID) [PMID 28514442, 33961781]; IGHG1 (IntAct) [PMID 15174051]; IGSF8 (IntAct/BioGRID) [PMID 26186194, 28514442, 33961781]; IQCB1 (IntAct/BioGRID) [PMID 21565611]; ITGA4 (BioGRID) [PMID 22623428]; KLHL22 (BioGRID) [PMID 33961781].
HBA2 interacts with KLK10 (BioGRID) [PMID 33961781]; KRT31 (IntAct/BioGRID) [PMID 32296183]; KRT34 (IntAct/BioGRID) [PMID 32296183]; KRT40 (IntAct/BioGRID) [PMID 25416956]; LATS1 (BioGRID) [PMID 33961781]; LPAR6 (BioGRID) [PMID 33961781]; MACROD1 (IntAct/BioGRID) [PMID 28514442, 33961781]; MANSC1 (IntAct/BioGRID) [PMID 28514442, 33961781]; MAPK6 (IntAct/BioGRID) [PMID 28514442, 33961781]; MAPT (IntAct) [PMID 35063084]; MATN2 (BioGRID) [PMID 33961781]; MED4 (IntAct/BioGRID) [PMID 25281560]; MERTK (IntAct/BioGRID) [PMID 35384245]; MKI67 (IntAct/BioGRID) [PMID 26949251]; MSL2 (IntAct/BioGRID) [PMID 28514442, 33961781]; MYC (BioGRID) [PMID 35013218]; NAP1L1 (IntAct/HPRD) [PMID 16169070]; NBPF19 (BioGRID) [PMID 32296183]; NDUFAF5 (IntAct/BioGRID) [PMID 26186194, 28514442, 33961781]; NEIL3 (BioGRID) [PMID 35031058]; NLRP7 (BioGRID) [PMID 33838681]; NOS3 (IntAct/DIP) [PMID 23123858]; NOTCH2NLA (BioGRID) [PMID 32296183]; NOTCH2NLC (IntAct) [PMID 32296183]; NR2C2 (BioGRID) [PMID 30463901].
HBA2 interacts with NUFIP1 (IntAct/BioGRID) [PMID 26186194, 28514442]; NUP210P1 (BioGRID) [PMID 33961781]; NXPH2 (IntAct/BioGRID) [PMID 26186194, 28514442, 33961781]; OBSL1 (BioGRID) [PMID 24711643]; OPTC (BioGRID) [PMID 33961781]; P2RX6 (BioGRID) [PMID 33961781]; PAN2 (BioGRID) [PMID 23398456]; PGPEP1 (IntAct/BioGRID) [PMID 26186194, 28514442, 33961781]; PLLP (BioGRID) [PMID 33961781]; PLXNB1 (IntAct/BioGRID) [PMID 28514442, 33961781]; PNKP (IntAct/BioGRID) [PMID 28514442, 33961781]; PRKN (BioGRID) [PMID 32929329, 35256949, 35509820]; PSMA3 (BioGRID) [PMID 30009671]; PTEN (IntAct/BioGRID/HPRD) [PMID 16169070]; PXK (BioGRID) [PMID 33961781]; RAF1 (BioGRID) [PMID 36244648]; RER1 (BioGRID) [PMID 33961781]; RIC8A (BioGRID) [PMID 33961781]; RNF181 (BioGRID) [PMID 26398855]; RNF8 (BioGRID) [PMID 35831895]; RPL32 (BioGRID) [PMID 33961781]; SCGB1D1 (BioGRID) [PMID 33961781]; SDCBP (BioGRID) [PMID 33961781]; SDHD (BioGRID) [PMID 33961781]; SLC2A14 (IntAct/BioGRID) [PMID 28514442, 33961781].
HBA2 interacts with SLC4A1 (BioGRID) [PMID 22016805]; SOX2 (BioGRID) [PMID 34732716]; SPINK7 (BioGRID) [PMID 12646258]; SPP1 (BioGRID) [PMID 22779921]; SPRTN (BioGRID) [PMID 33567341]; SSR2 (BioGRID) [PMID 33961781]; STMN3 (BioGRID) [PMID 33961781]; SYNCRIP (IntAct/BioGRID) [PMID 26496610]; TAF12 (BioGRID) [PMID 33961781]; TBK1 (BioGRID) [PMID 37506885]; TNFSF8 (IntAct/BioGRID) [PMID 28514442, 33961781]; TRAF3IP3 (BioGRID) [PMID 33961781]; TSC1 (IntAct) [PMID 17355907]; TSPAN33 (BioGRID) [PMID 33961781]; UBE2V1 (BioGRID) [PMID 33961781]; UBE3A (IntAct/BioGRID) [PMID 21900206]; UCHL5 (BioGRID) [PMID 21800051]; UGT2A3 (IntAct/BioGRID) [PMID 28514442]; UPF3A (IntAct/BioGRID) [PMID 28514442, 33961781]; VCAM1 (IntAct/BioGRID) [PMID 19738201, 22623428]; ZNF598 (BioGRID) [PMID 28685749]; ZRANB1 (BioGRID) [PMID 35944360].
HBA2 is affected by heme (IntAct) [PMID 881729, 7518430, 7543751, 8292032, 9665850, 11159543 and 5 more].
HBA2 is in a complex with HBB (IntAct) [PMID 7518430, 8292032, 14681455, 16765986]; HBD (IntAct) [PMID 11307949, 14681455, 15449937]; HBE1 (IntAct) [PMID 7543751, 9665850, 11159543, 14681455, 19740759]; HBG1 (IntAct) [PMID 881729, 14681455, 19740759]; HBG2 (IntAct) [PMID 881729, 14681455, 19740759].